Organism: Danio rerio
Source: FishEnrichr library GO Biological Process GeneRIF
Set type: genes linked to the term through PubMed papers that mention both

Genes (9):
her4.2, ebf2, neurog1, her5, olig4, notch1a, ptf1a, egfl6, prdm1a

Gene set: positive regulation of Notch signaling pathway (GO:0045747)
